# PIM1 (Pim-1 proto-oncogene, serine/threonine kinase)

Organism: Homo sapiens
Source: KEA3, PIPs library
Content: binding partners predicted by PIPs

Interacting proteins (7):
- CRKL (CRK like proto-oncogene, adaptor protein)
- FGR (FGR proto-oncogene, Src family tyrosine kinase)
- NCK1 (NCK adaptor protein 1)
- GRB2 (growth factor receptor bound protein 2)
- HCK (HCK proto-oncogene, Src family tyrosine kinase)
- RPL21 (ribosomal protein L21)
- FYN (FYN proto-oncogene, Src family tyrosine kinase)
